Relations of Homo sapiens DPH3 in curated interaction databases, through Pathway Commons

DPH3 interacts with ADIPOR1 (IntAct/BioGRID) [PMID 21988832]; ATE1 (IntAct/BioGRID) [PMID 28514442, 33961781]; DPH2 (IntAct/BioGRID) [PMID 28514442, 33961781]; ELP1 (BioGRID) [PMID 26344197]; MEOX2 (BioGRID) [PMID 32296183]; NEK7 (IntAct/BioGRID) [PMID 28514442]; PIH1D2 (IntAct/BioGRID) [PMID 25416956, 32296183]; RPL8 (IntAct/BioGRID) [PMID 21988832]; SERGEF (IntAct/BioGRID/HPRD) [PMID 14980502, 28514442, 32296183, 33961781]; ZNF438 (IntAct/BioGRID) [PMID 32296183].